Organism: Homo sapiens
Source: CellMarker 2.0
Tissue: Peripheral blood
Condition: normal

Marker genes (2):
- CD3: experiment (PMID 31552044)
- CD4 (CD4 molecule): experiment (PMID 31552044)

Cell type: T helper 9(Th9) cell, Peripheral blood
Cell Ontology: CL:0002061
Papers: Flow Cytometric-Based Analysis of Defects in Lymphocyte Differentiation and Function Due to Inborn Errors of Immunity. Frontiers in immunology 2019 (PMID 31552044)
